Set: Peripheral Arterial Stenosis
Species: Homo sapiens
Database: Harmonizome dataset DisGeNET Gene-Disease Associations
Link: https://www.disgenet.org/browser/0/1/0/C4025272
Set type: disease
Association: gene-disease associations curated from genetic association studies
Measurement: genetic association by data aggregation from genome-wide association and other genetic association studies

Genes (119):
- ABCB1 (ATP binding cassette subfamily B member 1)
- ABCB6 (ATP binding cassette subfamily B member 6 (LAN blood group))
- ABCG5 (ATP binding cassette subfamily G member 5)
- ABCG8 (ATP binding cassette subfamily G member 8)
- ACE (angiotensin I converting enzyme)
- ACTA2 (actin alpha 2, smooth muscle)
- ADA (adenosine deaminase)
- ADRB2 (adrenoceptor beta 2)
- AGER (advanced glycosylation end-product specific receptor)
- AGXT (alanine--glyoxylate aminotransferase)
- ALB (albumin)
- ANGPT2 (angiopoietin 2)
- ANGPTL6 (angiopoietin like 6)
- ANGPTL8 (angiopoietin like 8)
- ANTXR1 (ANTXR cell adhesion molecule 1)
- APOB (apolipoprotein B)
- APOE (apolipoprotein E)
- AR (androgen receptor)
- ARSA (arylsulfatase A)
- BCL2 (BCL2 apoptosis regulator)
- BFAR (bifunctional apoptosis regulator)
- BLM (BLM RecQ like helicase)
- CCHCR1 (coiled-coil alpha-helical rod protein 1)
- CCL2 (C-C motif chemokine ligand 2)
- CEBPA (CCAAT enhancer binding protein alpha)
- CHDH (choline dehydrogenase)
- CHI3L1 (chitinase 3 like 1)
- CHRNA3 (cholinergic receptor nicotinic alpha 3 subunit)
- CHRNB4 (cholinergic receptor nicotinic beta 4 subunit)
- CRP (C-reactive protein)
- CUBN (cubilin)
- CXCL12 (C-X-C motif chemokine ligand 12)
- DAPK3 (death associated protein kinase 3)
- DECR1 (2,4-dienoyl-CoA reductase 1)
- DHX40 (DEAH-box helicase 40)
- DUSP5 (dual specificity phosphatase 5)
- EDN1 (endothelin 1)
- EDNRA (endothelin receptor type A)
- ELN (elastin)
- ENG (endoglin)
- F10 (coagulation factor X)
- F2R (coagulation factor II thrombin receptor)
- FABP4 (fatty acid binding protein 4)
- FBLN5 (fibulin 5)
- FBN1 (fibrillin 1)
- FGF1 (fibroblast growth factor 1)
- FGF21 (fibroblast growth factor 21)
- FOXE3 (forkhead box E3)
- FURIN (furin, paired basic amino acid cleaving enzyme)
- FXYD5 (FXYD domain containing ion transport regulator 5)
- GDF15 (growth differentiation factor 15)
- GIP (gastric inhibitory polypeptide)
- HGF (hepatocyte growth factor)
- HIF1A (hypoxia inducible factor 1 subunit alpha)
- HMGB1 (high mobility group box 1)
- IL10 (interleukin 10)
- IL18 (interleukin 18)
- IL33R (interleukin 33 receptor)
- IL6 (interleukin 6)
- JAK2 (Janus kinase 2)
- KNG1 (kininogen 1)
- LDLR (low density lipoprotein receptor)
- LDLRAP1 (low density lipoprotein receptor adaptor protein 1)
- LGALS3 (galectin 3)
- LMNA (lamin A/C)
- LOX (lysyl oxidase)
- LPA (lipoprotein(a))
- LPL (lipoprotein lipase)
- MARK2 (microtubule affinity regulating kinase 2)
- MAT2A (methionine adenosyltransferase 2A)
- MFAP4 (microfibril associated protein 4)
- MFAP5 (microfibril associated protein 5)
- MMP2 (matrix metallopeptidase 2)
- MPL (MPL proto-oncogene, thrombopoietin receptor)
- MYB (MYB proto-oncogene, transcription factor)
- MYH11 (myosin heavy chain 11)
- MYLK (myosin light chain kinase)
- NOS3 (nitric oxide synthase 3)
- NPPC (natriuretic peptide C)
- NPR3 (natriuretic peptide receptor 3)
- NR1H4 (nuclear receptor subfamily 1 group H member 4)
- NR1I2 (nuclear receptor subfamily 1 group I member 2)
- NUCB2 (nucleobindin 2)
- P2RY12 (purinergic receptor P2Y12)
- PADI2 (peptidyl arginine deiminase 2)
- PADI4 (peptidyl arginine deiminase 4)
- PCSK9 (proprotein convertase subtilisin/kexin type 9)
- PON3 (paraoxonase 3)
- PPARGC1A (PPARG coactivator 1 alpha)
- PRKG1 (protein kinase cGMP-dependent 1)
- PRKRA (protein activator of interferon induced protein kinase EIF2AK2)
- PTGS1 (prostaglandin-endoperoxide synthase 1)
- RBBP6 (RB binding protein 6, ubiquitin ligase)
- REN (renin)
- RETN (resistin)
- S100A9 (S100 calcium binding protein A9)
- SELENBP1 (selenium binding protein 1)
- SELP (selectin P)
- SERPINA5 (serpin family A member 5)
- SFTPD (surfactant protein D)
- SHBG (sex hormone binding globulin)
- SLC52A2 (solute carrier family 52 member 2)
- SLC5A2 (solute carrier family 5 member 2)
- SMAD3 (SMAD family member 3)
- SOSTDC1 (sclerostin domain containing 1)
- TAC1 (tachykinin precursor 1)
- TET3 (tet methylcytosine dioxygenase 3)
- TGFB2 (transforming growth factor beta 2)
- TGFB3 (transforming growth factor beta 3)
- TGFBR1 (transforming growth factor beta receptor 1)
- TGFBR2 (transforming growth factor beta receptor 2)
- THPO (thrombopoietin)
- TNF (tumor necrosis factor)
- TNFRSF11B (TNF receptor superfamily member 11b)
- VCAM1 (vascular cell adhesion molecule 1)
- VEGFA (vascular endothelial growth factor A)
- WRN (WRN RecQ like helicase)
- ZGPAT (zinc finger CCCH-type and G-patch domain containing)
- ZNF415 (zinc finger protein 415)
